Organism: Mus musculus
Source: Alliance of Genome Resources disease annotations
Evidence codes: IEA electronic annotation

Associated genes (1):
- Il12rb1 (interleukin 12 receptor, beta 1): implicated via orthology, IEA based on IL12RB1 (Hsa)

Disease: immunodeficiency 30
A T cell and NK cell immunodeficiency characterized by absence of responses to IL12 and IL23 in T calls and NK cells that has material basis in homozygous or compound heterozygous mutation in the IL12RB1 gene on chromosome 19p13.11.
Identifier: DOID:0111990
Synonyms: IL12RB1 Deficiency; IMD30; Mendelian susceptibility to interleukin 12 receptor beta 1 deficiency; Mendelian susceptibility to mycobacterial diseases due to complete IL12RB1 deficiency; MSMD due to complete IL12RB1 deficiency; MSMD due to complete interleukin 12 receptor beta 1 deficiency
Parent terms: is a autosomal recessive disease; is a T cell and NK cell immunodeficiency
